Organism: Homo sapiens
Source: Enrichr library DisGeNET
Set type: genes associated with a disease
Resource: https://www.disgenet.org

Genes (203):
SIN3A, OCRL, ALDH7A1, KLHL15, ANKRD11, GLB1, MBTPS2, TSFM, CEP63, PUS3, PARN, IQSEC2, SLC6A9, MKRN3-AS1, CUL4B, SLC9A6, FIG4, PDHA1, PLPBP, RNASEH2A, PDGFRB, GPSM2, RAP1B, TERT, CCND2,
CPT2, RERE, SUCLA2, FGFR2, SETBP1, SMC1A, CLP1, NFIX, MECP2, TUBA1A, DKC1, SLC20A2, ARHGAP31, MEF2C, JAM3, KDM6A, CEP152, XPR1, POMGNT1, PHC1, MYMK, AKT3, EIF2S3, SLC25A19, NDN,
POMT2, RNF213, NSD2, L1CAM, RAP1A, HNRNPU, TMCO1, SPECC1L, USP18, FGFR3, XRCC4, LMNB2, HEPACAM, CILK1, RNF125, GABRD, NSD1, COL4A2, FOXG1, STIL, APC2, PAFAH1B1, CDK6, ROGDI, KIAA0753,
COL18A1, PRDM16, AP4M1, PWRN1, KCNAB2, AP4B1, CTBP1, FANCB, SUMF1, CIT, GBA1, ZNF335, NPAP1, KANK1, SLC25A1, DEAF1, SNHG14, OTUD6B, SON, TYROBP, AP4E1, TINF2, PTCH1, HERC1, TBCE,
KIF14, GLUL, SASS6, SNORD115-1, SMO, KIF1A, SNRPN, ANKLE2, ZSWIM6, SHPK, NDE1, CPLX1, NEXMIF, TAF13, HRAS, MAGEL2, ASPM, DHCR7, HTRA2, FLII, BUB1B, SNIP1, MED12, CHST14, ASNS,
FGFRL1, RAB18, ARX, CRB2, ACTA2, KATNB1, SNORD116-1, C12orf57, SPG11, TMTC3, PIK3CA, MFSD2A, PPP2R5D, TAPT1, ASXL2, MCPH1, DHCR24, FARS2, PNKP, MRPS16, NTNG1, CC2D2A, STRADA, STXBP1, LETM1,
CDKL5, ZNHIT3, PPP2R1A, TBCD, VPS11, TNNI3, SLC12A6, AP1S2, HSD17B4, FGFR1, MED25, KMT2D, ATP1A3, ERCC3, GRM1, NFIA, FLI1, PWAR1, KRAS, VPS13A, SETD2, MKRN3, B3GLCT, RAI1, FKTN,
TRIM37, TREM2, OCLN, PDGFB, DAG1, ZNF148, RTEL1, CCDC88C, SKI, PYCR2, CDK5RAP2, RPS6KA3, GABBR2, NADK2, AMPD2, KIF7, CPAP, MOCS1, CEP135, MOCS2, QARS, COG8, HERC2, WDR62, ACD,
POMGNT2, KNL1, CHD4

Gene set: Dilated ventricles (finding)
